Gene list: MP:0001492 abnormal pilomotor reflex
Species: Mus musculus
Database: Enrichr library MGI Mammalian Phenotype 2017
Set type: genes associated with a phenotype

Genes (11):
- Dnm1l (dynamin 1-like)
- Hfe (homeostatic iron regulator)
- Htr2c (5-hydroxytryptamine (serotonin) receptor 2C)
- Lif (leukemia inhibitory factor)
- Mboat7 (membrane bound O-acyltransferase domain containing 7)
- Mecp2 (methyl CpG binding protein 2)
- Opa3 (optic atrophy 3)
- Ptpn2 (protein tyrosine phosphatase, non-receptor type 2)
- Scn8a (sodium channel, voltage-gated, type VIII, alpha)
- Sele (selectin, endothelial cell)
- Selp (selectin, platelet)
